Organism: Dictyostelium discoideum
Source: Gene Ontology annotations
Aspect: biological process
Evidence codes: IBA biological aspect of ancestor

Genes annotated directly (1):
- exosc10 (3'-5' exonuclease): involved in, IBA

GO term: histone mRNA catabolic process
The chemical reactions and pathways resulting in the breakdown of histone messenger RNA (mRNA).
Identifier: GO:0071044
Parent terms: is a nuclear-transcribed mRNA catabolic process; is a histone mRNA metabolic process
